# nuclear polyadenylation-dependent snRNA catabolic process

Organism: Arabidopsis thaliana
Source: Gene Ontology annotations
Aspect: biological process
Evidence codes: IBA biological aspect of ancestor

The chemical reactions and pathways occurring in the nucleus and resulting in the breakdown of a small nuclear RNA (snRNA) molecule, initiated by the enzymatic addition of a sequence of adenylyl residues (polyadenylation) at the 3' end the target snRNA.

Genes annotated directly (3):
- AT1G54440 (Polynucleotidyl transferase, ribonuclease H fold protein with HRDC domain-containing protein): involved in, IBA
- AT2G32415 (Polynucleotidyl transferase, ribonuclease H fold protein with HRDC domain-containing protein): involved in, IBA
- AT5G35910 (Polynucleotidyl transferase, ribonuclease H fold protein with HRDC domain-containing protein): involved in, IBA

Identifier: GO:0071037
Parent terms: is a snRNA catabolic process; is a nuclear RNA surveillance
